Organism: Canis lupus familiaris
Source: Gene Ontology annotations
Aspect: biological process
Evidence codes: IEA electronic annotation

Genes annotated directly (3):
- SIRT3 (sirtuin 3): involved in, IEA
- TEFM: involved in, IEA
- PRKAA1 (protein kinase AMP-activated catalytic subunit alpha 1): involved in, IEA

GO term: positive regulation of mitochondrial transcription
Any process that activates or increases the frequency, rate or extent of transcription occurring in the mitochondrion.
Identifier: GO:1903109
Synonyms: positive regulation of transcription from mitochondrial promoter; up regulation of mitochondrial transcription; up regulation of transcription from mitochondrial promoter; up-regulation of mitochondrial transcription; up-regulation of transcription from mitochondrial promoter; upregulation of mitochondrial transcription
Parent terms: is a positive regulation of DNA-templated transcription; is a regulation of mitochondrial transcription
Regulates: positively regulates mitochondrial transcription
